# G-protein beta/gamma-subunit complex binding

Organism: Gallus gallus
Source: Gene Ontology annotations
Aspect: molecular function
Evidence codes: IEA electronic annotation

Binding to a complex of G-protein beta/gamma subunits.

Genes annotated directly: enables, IEA (16):
- CETN4 (centrin 4)
- GNA11 (G protein subunit alpha 11)
- GNA12 (G protein subunit alpha 12)
- GNA13 (G protein subunit alpha 13)
- GNA14 (G protein subunit alpha 14)
- GNAI1 (G protein subunit alpha i1)
- GNAI2 (G protein subunit alpha i2)
- GNAI3 (G protein subunit alpha i3)
- GNAL (G protein subunit alpha L)
- GNAO1 (G protein subunit alpha o1)
- GNAQ (G protein subunit alpha q)
- GNAS (GNAS complex locus)
- GNAT1 (G protein subunit alpha transducin 1)
- GNAT2 (G protein subunit alpha transducin 2)
- GNAT3 (G protein subunit alpha transducin 3)
- GNAZ (G protein subunit alpha z)

Identifier: GO:0031683
Parent terms: is a protein-containing complex binding
